GO term: subapical complex
Species: Homo sapiens
Database: Gene Ontology annotations
Description: The most apical region of the lateral plasma membrane of an invertebrate epithelial cell. The subapical complex lies above the zonula adherens and the septate junction, and is comparable to the position of the tight junction of vertebrate cells.
Identifier: GO:0035003
Parent terms: is a plasma membrane protein complex; part of apical junction complex
Aspect: cellular component
Evidence codes: IEA electronic annotation

Genes annotated directly: part of, IEA (4):
CRB3, CRB1, CRB2, MPDZ
